Organism: Homo sapiens
Source: Harmonizome dataset Pathway Commons Protein-Protein Interactions
Set type: interacting protein
Association: protein-protein associations from low-throughput or high-throughput protein-protein interaction data
Measurement: association by data aggregation

Genes (2098):
DTYMK, RMDN3, TP53I3, AP2B1, RABL3, ALDOA, SUPT5H, MBNL1, TJP2, CDIPT, TPX2, RAP1GDS1, GTPBP4, IRS4, WDR62, FBXO32, EIF4G3, PABPC4, PCBP2, QKI, RAB5B, PYCR2, TOGARAM1, FIP1L1, UBAP2L,
EMG1, SRSF9, PRAF2, SYNGAP1, AP1G1, PTBP1, IKBKE, PSMD1, ITGB6, PARVA, KATNAL2, UBE2NL, IQSEC1, AHNAK, RPL24, DEK, ASNS, STAT3, SMC2, NONO, LASP1, GAA, UBA1, CAB39, PHB2,
TRAPPC4, GNAI3, NAP1L1, SMARCC2, SLC7A1, EIF2D, MAP3K1, YBX1, PRPF6, PIN1, PEF1, ILKAP, MAPRE1, GOLGA2, ALKBH7, RAB39A, TUBB2A, FUBP3, SHMT2, PSMA7, SLC25A5, ACAA1, PGM2, FCHO2, PLEC,
PLEKHF2, TNIK, KRT77, SLC1A5, CSNK1A1L, NAP1L4, EXOC1, CDCP1, SERPINF1, SEPTIN14, C11orf58, RHOT2, GAPDH, CCT3, AGFG1, RAB3GAP1, RPS21, HNRNPA1, BCKDHA, EZR, CTSB, TFAM, IFRD2, PDCD6IP, RPLP0,
STAG1, FLCN, LAMP1, UBTF, EIF2B1, EPCAM, RRP12, LIN7C, AP2A2, PSMA6, LARP4, ACAD9, FTSJ3, PRPF8, HLA-A, MTOR, BYSL, TUBA3C, GNB3, ARHGEF1, CAVIN1, EIF3E, DNAJC13, STXBP2, SNAP29,
ATP9A, RAD21, AFDN, WDR48, RAP1B, KRT6B, PSMB4, HNRNPAB, APRT, PARP1, H1-4, MSH6, STK10, EEF1D, ADRM1, DGKK, MPRIP, S100A16, EBNA1BP2, RPS3, MARCKSL1, HTRA1, PPA1, FLG, SLK,
FLNC, SNX3, HNRNPU, STMN1, PSIP1, KLC2, COPA, BZW2, NDUFA5, SCAMP2, PRMT5, MED14, PUS1, SRRT, ELMO3, MARK2, INPPL1, HDAC6, RALB, ACSM3, FERMT2, KRI1, ANK2, SEC23B, PTGES3,
SNRPA1, CTNNB1, NDUFA9, KRT8, ACOX1, DDX20, FNBP1L, RAB6A, AP1B1, ENO2, DNAJC10, RPL18A, KRT71, STX18, AP1M2, STX4, GNL3, DSP, TUBA4A, PRKAG1, SRSF2, BCLAF1, MYBBP1A, MYO1F, PPT1,
MMP2, ARCN1, RPL18, EIF4A1, GP1BA, DCPH1, KRT3, UNC93B1, KRAS, EXOSC10, NDFIP2, RAB23, PLEKHH1, MYL4, ESR1, KEAP1, XPOT, PLEKHO1, EPRS1, NIPSNAP2, EP400, SELENBP1, MCAM, RBM4, MACROD1,
ARRB1, SOS1, S100A11, FLNA, FBXO22, GNB4, HBZ, PDCD10, MAP2K6, BAZ1A, NDUFS8, GPRC5A, SNRPD3, SF3A3, SACK1H, FMR1, NUCLEOLIN, COL8A1, PSEN1, PIK3R2, HBA2, ATG3, HNRNPCL1, DARS1, RPL32,
HEATR4, STX7, DNTTIP1, PTPN11, CYFIP1, EIF2B3, SORBS1, SLC25A33, PPP4R3A, RBMX, KRT7, FER, HOOK1, LUC7L2, SDCBP, PPIA, YWHAE, LSM3, GNB2, VCL, SLC16A1, KNTC1, ATP5F1B, PSMA1, PFKP,
COG1, MAP3K11, BRIX1, STAM, WBP2, IDH2, GART, PIK3R4, TMA16, TKT, RO60, ACLY, PLIN3, NDUFS3, RAB10, SMTN, RAVER1, PPP2R2B, TPI1, COASY, HNRNPH1, ADD1, MTDH, MACF1, MYO1C,
CES2, CDK1, CIRBP, TRRAP, PTK2, DUT, ADAMTSL4, DHX9, TRIM24, STRN3, PRKCB, LMNA, ABCC3, DHX29, LYAR, TOMM70, SEPTIN11, PSMG2, HNRNPH2, RAB33B, GABARAPL2, RPS6KA4, ZFPL1, MOSPD2, MTHFD1,
GAK, ACSS2, MCM6, SNRPD2, MAP2K3, ATM, SPTBN1, SCYL2, VPS29, RALA, XPO1, RPS13, FLII, RPS11, SLC30A9, STK33, RPL13AP3, CLTA, HLA-C, SLC25A4, NUAK1, MAP4, LRP10, PTCD3, COPS6,
POLR1A, DYNLL1, ZNF326, EHD1, VDAC2, SND1, PLS1, TEX10, TUBB6, CAPN1, MED27, RACGAP1, RHOA, APEX1, IPO4, VPS35, USP8, CDK3, VPS45, FOXK2, COPE, CBS, CSK, NEXN, CAMK2G,
CYCS, CHD4, KANK2, BAZ1B, EDC4, SEPTIN8, PABPN1, ACTN4, MYO3B, VIM, SEC31A, HSPA7, COPS7B, CLDN3, SKP1, CCT4, MDH2, EPB41L5, HSPG2, CDC42, RHOT1, USP10, ABLIM1, RAB9A, KRT4,
RPL35A, SHOC2, AAK1, COPG2, GDI2, PAWR, COPS3, CHMP1A, COBLL1, BLOC1S5, PSMG1, DSG1, ELP6, ARFGEF2, AKT1, QPCT, NDUFV2, RAE1, IST1, RPL30, RPL21, DAPK3, RPLP1, PIM1, GOLGB1,
VSNL1, FYCO1, SERPINH1, HSPA5, MRPL45, YWHAQ, AGRN, ANKRD17, H1-1, STAT5B, LPCAT2, SNU13, RPS3A, UBXN1, ANXA3, NSDHL, MCM2, RABEP1, PDHB, VPS36, PSMA3, HP1BP3, PRRC1, HSPB1, CD46,
SCFD2, RPLP2, EIF4G1, F7, SNRPD1, TRIM25, MROH1, HTT, PPP5C, SCRIB, SPTAN1, RPS15A, MYO18A, GDI1, GLO1, LGALS1, G6PD, TRAPPC3, CANX, EIF6, STX3, ESYT2, EXOC2, TMX1, IGKV1-5,
RPTN, BPNT1, PLCB3, SAFB2, BIN1, P4HB, AGK, PSMB2, TENM3, RPL36, HR, PSMD6, EIF3M, PGK1, TAOK2, ILF3, COPS2, RBX1, STAU1, CAPZB, RBM39, PLCD3, INPP4B, TUBB, CACYBP,
MCM7, RPS5, MATR3, HDAC1, KIF2C, BAG2, MRPL44, SRPK1, PPIH, PSMB1, RAPGEF4, TPM2, CCT5, S100A7, TRAP1, GSPT1, DNAJA2, FAM91A1, PPP1R12A, EIF2B2, DAB2, VPS18, NSMAF, ABAT, CLTCL1,
RPL12, COG4, PGAM4, DOCK1, ZFYVE1, TNFAIP8, TARDBP, RPL28, HSPA1L, AKAP9, AGR2, RAB21, ATP6V0D1, CORO1C, SRP54, PSMD3, LUC7L3, CLINT1, MYO1D, HEBP2, ENO1, RMND1, CRK, ELMO1, UBB,
TPM3, CSNK1A1, IPCEF1, NRAS, RPS28, CTSA, MAD2L1, SARNP, ABCE1, CCT6A, PFKL, UTP3, TAP1, PTER, CDC42BPB, HSPA8, STAP2, HNRNPA0, MTREX, KRT9, PLPP2, CAMK1D, VPS16, STOM, CCDC106,
TPT1, SNX14, RPS25, NAA38, MED13, CADPS2, ILF2, LYPLA1, OSBPL10, FGD4, ABR, GSK3A, PRKCSH, PSMB6, COMMD3, PSMB3, CALR, RPL6, NCK1, MCM4, COPS8, TMSB4X, SFN, DNAJC7, USO1,
NEK9, TNK2, TCERG1, SNX1, GTF2I, RBM12, SERPINB2, ANXA11, RBMXL2, RPL27, HCFC2, PES1, YBX3, RPS27L, CAPNS1, VPS4B, NIBAN2, SNX12, BASP1, CHMP2A, PRP4K, SMURF2, PDS5A, MYBPC2, ULK3,
UBA52, WDR45B, TPD52, CAP1, FAF1, SNRPB2, CDC5L, PHB1, SF1, RBBP7, RBM14, TBC1D2B, RIMS1, RHEB, UNC45A, DDX18, CD9, OXSR1, KRT5, TTN, GALK1, UCK2, DGKQ, ETFA, HSPH1,
XRCC6, VDAC1, PRPF4, WASHC4, SHC1, CHMP4B, PRDX2, TUBB4B, ATP1A1, STAMBPL1, GNL2, U2AF2, NUP210, AURKA, YTHDF2, SSR1, ARPC4, JUP, MEMO1, PAFAH1B3, PPP1R7, SMAD2, KRT13, AP3S1, EWSR1,
BZW1, CHM, G3BP2, SEPTIN2, TF, PNP, ACAD11, TGM2, LRRC59, SMN2, ACSL4, ECH1, CAT, DST, C18orf32, VAPA, MAP1S, LAD1, NEDD4, TOMM34, RCBTB1, RPL13A, UPF1, RPL15, MOV10,
MCM3, FOXK1, RPS7, RAB14, ZW10, RPL13, PGAM2, CUTA, ERLIN1, DDR1, THRAP3, LAMB2, VAPB, MARK4, CDK4, RAB15, PGAM1, ACOT11, ACTL6A, LIMS1, KIF1A, PPIL1, TRIP12, RPS4X, RPS6KA1,
DSC1, NFKB1, ARG1, IDS, RTCB, TJP1, RNF2, GTF3C1, TUBA1B, HMGB1, TEC, CWC15, SEC22B, RPS27, EIF3D, ITGB3, SNRPC, DHX40, MYH10, RAP1A, RPL38, VAMP8, SERPINB3, CPAP, SMC1A,
GLMN, DRG1, PBRM1, GRIPAP1, EIF2S1, COPS7A, COPS4, PCMT1, RAN, MYO1B, PABPC1L, GNAI1, ASS1, MARK3, CLASP2, NQO1, EPB41L1, ALDH2, EIF3C, THOC6, VPS33B, ST13P4, S100A9, ALDOC, ANPEP,
RRBP1, GBF1, CSE1L, FMNL1, PRPF3, MYL6B, COMT, CKAP4, RPA2, ACACA, ARSB, RAB1A, MYLK2, FKBP4, PSEN2, SHB, KIF4A, H2BC11, PI4KA, EPB41, DIMT1, DOCK5, CRKL, SERPINB4, FANCD2,
RAB2A, MRPL13, HNRNPA3, NOP56, LDHA, CDK2, DDX50, IGF2R, PRPF39, SLC3A2, PRKAB2, DCTN2, HSD17B3, CPNE1, SRSF7, GSTM3, RHOC, SERPINB12, HCFC1, CAB39L, SARS1, RACK1, PCK2, FASN, HNRNPK,
PSMD11, SNX4, NPHP1, DCTN3, INTS1, TOP2A, FLOT2, RAB8A, ACOT8, TPRG1L, DOK1, TMPO, GPI, RAB12, PDHA1, LRRFIP2, HSPE1, RTN3, RTRAF, PSME3, RPN2, HPRT1, CORO1B, ARL6IP1, MYO6,
PLCG1, FCGBP, RCN2, CASK, STX17, TIA1, EXOC8, SRSF3, ANP32A, LUZP1, RIF1, H3C2, PPP3CA, AHSA1, DYNC1I2, CBR3, SGPL1, DDX42, DAP3, KLC1, KCNH2, CALML5, DDX6, MRPS23, DYNC1H1,
HSD17B10, PDAP1, PFKFB2, VAMP7, STARD10, RPS18, MLEC, MIF, PICALM, MAD1L1, NIP7, PLEKHA7, HNRNPL, ATP6V1H, ALYREF, DDX1, PPP1CC, WNK1, CLIC1, CAPZA2, ABLIM3, HSP90AA2P, C1QBP, RANBP17, GARS1,
MED23, ATP5PO, NADSYN1, QARS, GET4, CAMKK2, PKM, PMS2, HNRNPUL2, LONP1, POLR1C, PRKCI, RARS1, STX5, WDR1, NIPSNAP1, ALB, MYOF, RABAC1, NUP205, MYH9, PIK3R1, CPNE3, PPP1R9B, DDX5,
MED17, PDS5B, FLG2, HSP90B1, UBQLN2, C11ORF48, HNRNPD, ACTG2, MVB12A, EPS8L2, PCBD1, HSPA9, RASL11A, HNRNPC, COG6, RPS15, VCP, HERC2, PPP1CA, IGKC, GSTM1, SNRPB, DIDO1, TRIM21, CCND1,
UBE2N, WDR36, HTATSF1, NUP214, MAP3K4, IGF2BP1, RPS9, ARPC1A, RPL17, AK2, PIP4K2C, PRKRA, PCBP3, PSMA5, RABL6, MAPKAPK3, SIPA1L2, GABARAP, NRIP1, PKN1, XPNPEP3, DDX39B, KPNA2, BOLA2, FERMT3,
RRAS, ELAVL1, CD2AP, EIF2B5, DYNC1LI1, EIF3K, PCM1, H2AC4, ATG4B, SNRPA, MRTO4, PLXNB2, RAP2C, SUZ12, PWP1, RAB17, TNPO1, RDX, MYO7B, ARHGAP8, ANXA1, KIF5B, SLC25A23, H1-10, RPL37A,
EIF5, KIF2A, PPIB, WDR77, NCBP1, NT5C3B, GOLPH3, ASB2, LARP1, PLEK2, KRT19, SLC25A13, PRDX3, VARS1, PYCR1, FIG4, CTTN, TBK1, RPL7, RANBP1, NBPF8, KRT31, AKR7A2, FIS1, SMU1,
MDM2, CUL9, SRRM2, BET1, BROX, EPB41L2, ECPAS, RPS16, CARM1, ARPC2, SIK2, RPS10, KRT18, EIF5A2, DNAAF5, SEPTIN7, PTP4A2, CD63, UHRF1, EEF1G, WASL, TXN, CUL4A, ACTR3, SERBP1,
TYMS, LSM12, FANCI, HSD17B4, RPL36AL, LAS1L, RPSA, LACTB, ARF4, ITGAV, MRPS31, COPB1, BRD8, CTNND1, RBBP6, RUVBL1, CALCOCO2, IGF2BP3, MYH11, RAB5A, CDK5, TSHR, MYL12B, ARPC3, ANAPC5,
RALY, HSPA6, UBE2O, EIF2B4, RAP2B, SCAMP1, ATF7IP, PDIA4, ITGB1, RPA1, FBL, ATP6V1C2, GOLGA4, U2AF1, RPS14, POP1, OTUD1, NSF, PDCD6, GNE, TBC1D4, PHGDH, EIF4A3, SRPK2, EIF3B,
HDHD5, KRT14, S100A8, TIAL1, IL20RA, USP9X, XPO7, UBC, SNRNP40, MAP2K4, ACTA2, AIFM1, GSTK1, SERPINB1, MYO1E, KHDRBS1, SDF4, RPL36A, PCNA, NCOA3, CNN1, KRT15, PLEKHA2, SIK3, ACAP2,
SNX2, GOLIM4, MAPK1, SIRT7, PTP4A1, HBG2, CUL3, UTRN, ARHGEF7, NUP153, GYS1, KRT10, VPS25, PA2G4, ACTBL2, STK3, RPL5, NPM1, IWS1, VTI1A, LGALS3BP, MKI67, GOSR1, SMG1, SMAD4,
PSMC5, GPN1, NDUFA2, CSTB, PTTG1IP, STIP1, CPSF7, MYO1A, RPS8, SEC24B, PTGDS, MAP1B, KARS1, PPP2R2D, PDCD5, PABPC5, SPRR1B, POF1B, TAGLN2, NCF4, PPP2R1A, CD81, TXLNA, GTF3C5, AP2A1,
AP2M1, MSN, WASHC2A, IPO5, SF3B1, ATP6V0C, AGL, CAPN5, MUC13, EIF3A, TIMM44, NBR1, PLOD3, NAA15, SNRNP200, MRPL43, BCAP31, POLR2C, STRAP, GYG1, SIN3A, SRSF6, MAP1A, KRT75, COPG1,
PYGB, HADHA, LGMN, DTD1, TCOF1, FUS, GNAI2, CNBP, RPL3L, PIP, KYNU, SRSF10, LIMA1, GOPC, ACTN3, SIGMAR1, RPL29, IMPDH2, CAD, MIDEAS, ANAPC1, IGHG1, SDHA, SART3, DSTN,
FNIP1, PSMD2, GANAB, FUBP1, DLAT, NOP58, RPAP2, ACTB, RAB43, EPPK1, NUDC, KRT24, TOP1, EIF3F, EEA1, ARHGAP35, RPRD1B, HNRNPA1L2, EGFR, RPL10L, NACA, KRT78, FDFT1, STARD5, DECR1,
IQGAP2, RSL1D1, MYL12A, PRKAR2A, RPS23, SCAMP3, HNRNPM, VPS28, TCP1, RASSF5, CCT8, DDX21, SAR1B, KRT17, IMMT, CASP10, SH3GL2, TANK, YWHAZ, PRKCD, ATP6V1E1, LRRC57, NUP155, G3BP1, RPL31,
TMED9, RPS2, SNRPG, CTSD, NME1, RPL4, VPS4A, CD59, MED16, GBE1, YWHAB, STEAP3, AXIN1, DIAPH1, AURKB, RPS26, ZNFX1, EIF5A, AP2S1, DUSP3, LRRC1, PDIA6, PSMD4, CALM1, SUPT16H,
SSBP1, PLEKHG3, EXOC4, EEF1A1P5, NCOA7, RBM47, ARAF, ANXA5, PSMD13, TPR, ARHGDIB, RAB18, RPL23A, RBM3, TKFC, VAV2, ACP1, ATAD3A, USH1C, EEF2, SURF4, OPA1, TOP2B, TUBA1C, NSUN2,
CDC73, GNA11, UBE2L6, PCBP1, MDC1, FEN1, ESD, EPS15, NARS1, PTPN1, DNAJB11, EEF1A2, BAG4, LSM2, DNAH2, CTPS1, TNPO2, LRRC47, SEC61A1, MACROH2A1, RRAS2, SCP2, PROSER2, SYK, VTA1,
TLN1, EIF2A, GOLGA3, RPL8, SMC4, SDHB, SNF8, SCIN, H4C6, PTPN23, ITGA5, CUL2, ARL2, RPL23, AGO1, GTF2B, AKAP8, TGM3, GSK3B, SMARCA5, CGN, H1-5, CSNK2A1, RBM25, MRPS27,
RCC2, RPS6KA6, ARPC5, AIDA, RNH1, TALDO1, AKR1C1, PIGK, SEC24A, PRKACA, PDIA3, MLH1, STXBP3, GRWD1, SGTA, PDLIM5, LEO1, PFN1, YES1, ERGIC1, PPID, TAF15, RBM43, PPP2R2A, GNB1L,
GMFB, YTHDF1, ZER1, MDN1, GGH, AIMP1, SEC61B, MSI2, VPS37B, DKC1, LETM2, EIF3G, TIMM50, LDHB, RPS17, CAND1, SMCHD1, MAPK3, VAC14, XRN2, SRRM1, KPNB1, RPS12, RUVBL2, ALDH3A2,
VIPAS39, SYNE2, KRT76, NOL6, MRPS15, ACADM, MAP7, YWHAH, DNAJB1, CSTA, ATP2A2, EPS8L3, H2BC9, LAP3, EEF1E1, ESR2, HSP90AB1, FAU, CENPV, CPT1A, TXLNG, DCD, XPO5, RBM10, TUBA1A,
KRT2, YAE1, CAPZA1, ITPR3, H2BC13, SEPTIN10, HIP1R, DAZAP1, KHSRP, ATP1B3, PREPL, MARCKS, NUP88, HNRNPH3, STK4, ACOT13, HGS, VAV3, BUB3, HSPA4L, IFRD1, ANP32B, DDX3X, ETF1, EXOC7,
PRRC2C, DNM2, CFL2, FBLIM1, BRI3BP, HAT1, VASP, GTF3C4, IGHM, ATP6V1B2, EPHA2, CWC27, BCCIP, CNDP2, VPS26A, EFTUD2, GET3, SGK3, HUWE1, RFC4, UCHL3, PFDN2, CCAR1, CHMP5, URGCP,
BCAP29, APOBEC3C, GSTP1, MRPS34, PRDX4, DLST, GALE, TAP2, ARL8A, PSMC4, MRPS22, ALDH9A1, HSPA4, ATG5, EML4, EIF4H, EMD, SMAP2, EIF2S3, FSCN1, SRP9, CS, RPL11, ACAT1, RANBP2,
KLC4, RAB19, CTSH, STOML2, S100A6, MED12, SNX5, RHOB, LYPLA2, NUMA1, RPS4Y1, ISG15, MED4, SNRNP70, KTN1, MET, PRPF38B, RPL26, KRT82, PRKAA2, FNTB, CNN2, CTNNA1, RSU1, SEC23A,
HDAC2, ASAH1, COMMD5, EXOSC9, NAPA, LRRFIP1, EIF5B, KBTBD6, SF3B2, SAR1A, NAT10, PPP2CA, EHD4, USP39, SMC3, PTMA, RAD50, EXOC5, GMPS, TLN2, KIDINS220, SQSTM1, CKAP5, SPR, VAMP3,
MINPP1, DDOST, PSMA4, RPL14, EIF4G2, TFRC, CAMK2D, DDX47, PPM1A, PDXK, HNRNPA2B1, HNRNPDL, ARF5, UGDH, CBL, DVL2, VTN, ZWILCH, BLOC1S6, NTPCR, HBE1, DHX15, ATP5F1A, PSMC3, CCNT1,
SNX13, UIMC1, HK2, H1-2, IARS1, RPS20, GEMIN5, GNB1, RPL7A, TNRC6B, ATP6V1D, AARS1, SLC2A3, MCM5, SSB, CNPY3, PSMB5, CHCHD3, LMO7, SLC25A11, CHP1, RPS6KA3, SLC25A3, HMGA1, PUM1,
ATP6V1C1, PSMA2, CASP3, ITGB5, PIK3C2B, PTPRH, PRKAA1, AP3D1, ITGB4, KIFC1, PRDX1, RAD23B, SACM1L, PELP1, LTN1, STX12, AHCY, PRXL2A, PRKCA, NSMCE3, RBBP4, SEPTIN9, HACD3, ITGA2, ATG2A,
ATP5ME, APOBEC3B, SYNGR2, STBD1, GLRX3, SYNPO, KLHL12, SLC2A14, CKB, TMEM160, RAC1, KLB, TRIM28, SF3A1, SF3B3, PPP1CB, ACTR1A, PRPF19, CAPG, FN1, HNRNPF, RAB5C, PSMC2, NUP93, DDX54,
KRT73, ESYT1, PRKAG2, STX16, EIF3H, NOP2, MRE11, IPO7, NDRG1, PLS3, PRPS2, CFL1, TARS1, HADHB, APOE, GCN1, BICD1, PIK3CA, CISD2, MAPK7, NQO2, SRP68, LCP1, ILK, BAG6,
HMGB2, NCAPG, DDX41, GIGYF1, PLA2G4A, TPM1, H2BC12L, PLAA, LARS1, TAGLN, DHX30, CLTC, CHLSN, CNOT1, GPC6, TTC39B, YBEY, NUDT1, ANKRD11, UBE2M, CLTB, FRMPD3, ARAP1, TM9SF1, MED24,
RINT1, TUBB3, SSRP1, UBD, SUB1, THOC2, LARP4B, ASPSCR1, HSP90AB2P, NIF3L1, SET, LYZ, NUP62, ANKFY1, FLOT1, RAD23A, IGHG2, COG3, SERPINB6, WASHC2C, SF3B4, ANXA6, PRPH, TP53BP1, KYAT3,
MED1, AMPD1, PRMT1, YTHDC2, USP15, COXFA4, DDX39A, PSMD12, NRBP1, TUBB1, CLIC2, TMED2, XRCC5, AGO2, NCKAP1, MAP1LC3B, UBL5, PLA2G4B, WASF2, HBG1, SNRPF, PITPNB, ACTC1, AZI2, CYP2C8,
DAGLB, DES, TTLL12, ATXN2L, PRKAB1, LRBA, VPS33A, MAPK14, HNRNPR, IDI1, ATP6V1A, CHMP1B, HSPA1B, FKBP1A, PKN2, PLOD1, SFT2D3, ABO, GNAS, ERLIN2, WDR18, ATIC, MAGED2, LGALS7B, SLC7A6,
ARL1, SCN1A, TP53BP2, SIPA1, H2AC1, CCT7, MRPS28, H2AZ2, RPS29, DDB1, EPS8, GEMIN4, ASCC3, GSN, HSPD1, SCFD1, CLNS1A, ACTN1, MPP1, OLA1, PABPC3, RPL10, PKP3, LGALS4, TRIM23,
TBL2, IDH1, MELK, DBN1, FARSB, PRDX6, NXF1, MX1, MYH14, COPB2, GOSR2, FNTA, STON2, PUF60, FCSK, HNRNPUL1, CBLB, TTC9C, UACA, DDX17, CDC16, PTGES2, H1-6, PTK2B, ATP5F1C,
CAPRIN1, MRPS21, RIGI, KRT1, PHACTR4, RPS6KA5, KIF5A, SVIL, CCDC22, DNMBP, SETD3, ABHD16A, ANXA9, UBE2L3, TUFM, IQGAP1, H3-4, AIMP2, KIF20B, MRPS9, SSR4, RPN1, ZNF207, RAB11A, SYNJ2BP,
RPL35, SHMT1, GLUD1, RBM34, EFHD2, PDPK1, RPL10A, ZYX, CLCF1, MRPS5, RPS6, COPZ1, WASHC3, SFPQ, RPL19, ANKHD1, ADAM10, SEL1L, NUFIP2, EPN1, TXN2, EXOC6, ATP5MG, TMOD3, CCDC50,
TNK1, MRPS6, TRA2A, RAB13, EEF1A1, YWHAG, GPA33, RAB35, UBR4, EEF1B2, GAR1, RPL22, OSBP, CHD3, ACER3, RPS24, UBQLN1, CSNK2A2, DSC2, ITGA4, SYNCRIP, BABAM2, PARP12, NDUFS1, SNAP23,
SWAP70, ARHGEF10L, RPS19, DNM1L, GIGYF2, DLGAP4, CLIC5, SAMHD1, RAB11B, ALDH1B1, GSTO1, SAFB, HRNR, PRPF31, ABCF1, RPL3, KRT80, PAFAH1B2, ARF6, TGM1, POLR2A, CELF2, CD44, VCAM1, RBM28,
PFN2, LGR5, RSF1, ACO2, UTP18, HLA-B, PGAM5, FAM120A, ITGA6, SRP72, NHP2, ABCD3, AKT1S1, DLD, DYNC1LI2, TOM1, NME2, RPF2, KRT16, ERGIC3, TMED10, NUP188, PSMC1, RPL27A, SERPINB13,
OTUB1, PTGFRN, PRKDC, KRT6A, U2SURP, SPECC1, APOL2, GLYR1, MARS1, EIF3L, PFKM, SRP14, SEC24C, NUDT21, LRCH4, USE1, ANXA2, PKP1, NAPG, SRM, DOCK6, LRPPRC, LUZP2, SMARCA4, GFAP,
RAC2, XPO4, TFG, MUC2, GOT1, GRB2, SCARB2, MAPK8, RANBP6, MTA2, JAK1, SRSF5, ECSIT, EPDR1, PPL, PABPC1, RAB7A, H2BC21, RAPGEFL1, ZC3H4, COPS5, CBX3, SYNE1, NUP50, TBKBP1,
SRI, BMP2K, ZWINT, IQGAP3, RHOG, ATG7, ADAR, ST13, NECAP2, CPSF6, SLC25A1, RCC1, KRT6C, RAI14, MRPS2, CST4, SLC25A6, RANGAP1, NHERF1, HEBP1, DDX27, CBR1, ANXA7, PDLIM7, EIF4E,
MRPL19, GABARAPL1, PKLR, VPS51, TXNL1, DGAT2L7P, SNRPE, NPEPPS, MAPK8IP3, ATP6V1G1, PDCD4, CCM2L, ARHGAP1, PLEKHA5, MOGS, MARK1, SPECC1L, SLC2A1, MVP, PMVK, ANXA4, PAICS, ARF1, IFIT5, CYP4Z2P,
PPP6R3, STAT1, EIF5AL1, EIF3I, PSMC6, CSNK2B, HYOU1, IGF2BP2, SRSF1, PITPNA, ACTR2, HSP90AA1, WDR11, TK1, APOB, MYL6, EXOC3, CCT2, ACTG1, ITGA3, H2AC19, SNPH, HEATR1

Gene set: FLNB
filamin B, beta. This gene encodes a member of the filamin family. The encoded protein interacts with glycoprotein Ib alpha as part of the process to repair vascular injuries. The platelet glycoprotein Ib complex includes glycoprotein Ib alpha, and it binds the actin cytoskeleton. Mutations in this gene have been found in several conditions: atelosteogenesis type 1 and type 3; boomerang dysplasia; autosomal dominant Larsen syndrome; and spondylocarpotarsal synostosis syndrome. Multiple alternatively spliced transcript variants that encode different protein isoforms have been described for this gene. [provided by RefSeq, Nov 2009] (NCBI Entrez Gene Database, 2317)
Link: http://www.ncbi.nlm.nih.gov/gene/2317
